# GO0019215 intermediate filament binding

Organism: Mus musculus
Source: miEAA, miRWalk GO mature

microRNAs (2):
mmu-miR-124-3p mmu-miR-324-3p
